Organism: Saccharomyces cerevisiae S288C
Source: Gene Ontology annotations
Aspect: biological process
Evidence codes: IDA direct assay; IMP mutant phenotype

Genes annotated directly (3):
- FZO1 (mitofusin): involved in, IMP PMID:15087460
- MGM1 (dynamin-related GTPase MGM1): involved in, IMP PMID:15087460; IMP PMID:17055438; IDA PMID:19752025; IDA PMID:31292547
- UGO1 (mitofusin complex protein UGO1): involved in, IMP PMID:15087460

Complexes and other annotated entities (1):
- FZO1-MGM1-UGO1 complex: involved in, IMP PMID:15087460

GO term: mitochondrial inner membrane fusion
The membrane organization process that joins two mitochondrial inner membranes to form a single membrane.
Identifier: GO:1990627
Synonyms: mitochondrion inner membrane fusion
Parent terms: is a inner mitochondrial membrane organization; part of mitochondrial fusion
